Gene list: Genes needed for lifespan extension by dietary restriction
Species: Caenorhabditis elegans
Database: GenDR

Genes (62):
- cha-1
- ucp2
- aak-2 (5'-AMP-activated protein kinase catalytic subunit alpha-2)
- age-1 (Phosphatidylinositol 3-kinase age-1)
- alh-6 (Aldehyde dehydrogenase domain-containing protein;L-glutamate gamma-semialdehyde dehydrogenase)
- atg-7 (Ubiquitin-like modifier-activating enzyme ATG7)
- bec-1 (Beclin homolog)
- cbp-1 (Protein cbp-1)
- cbs-1 (Cystathionine beta-synthase cbs-1)
- ckr-1 (G-protein coupled receptors family 1 profile domain-containing protein)
- ckr-2 (G-protein coupled receptors family 1 profile domain-containing protein)
- clk-1 (NADPH-dependent 3-demethoxyubiquinone 3-hydroxylase, mitochondrial)
- cup-4 (Acetylcholine receptor-like protein cup-4)
- cup-5 (Polycystin cation channel PKD1/PKD2 domain-containing protein)
- daf-16 (Forkhead box protein O)
- daf-2 (Insulin-like receptor subunit beta;Protein kinase domain-containing protein;receptor protein-tyrosine kinase)
- dod-22 (CUB-like domain-containing protein)
- drl-1 (Protein drl-1)
- drr-1 (MARVEL domain-containing protein)
- drr-2 (RRM domain-containing protein)
- dve-1 (Homeobox protein dve-1)
- eat-2 (Neuronal acetylcholine receptor subunit eat-2)
- egl-9 (Hypoxia-inducible factor prolyl hydroxylase)
- elt-3 (Transcription factor elt-3)
- faah-1 (Fatty acid amide hydrolase 1)
- fkb-4 (peptidylprolyl isomerase)
- fmo-2 (Flavin-containing monooxygenase)
- fos-1 (Transcription factor fos-1)
- gas-1 (putative NADH dehydrogenase)
- gcn-2 (Eukaryotic translation initiation factor 2-alpha kinase gcn-2)
- hif-1 (Hypoxia-inducible factor 1;PAS domain-containing protein)
- hsf-1 (Heat shock transcription factor hsf-1)
- hsp-12.6 (SHSP domain-containing protein)
- ikb-1 (Death domain-containing protein)
- ire-1 (Serine/threonine-protein kinase;non-specific serine/threonine protein kinase)
- jun-1 (BZIP domain-containing protein;Transcription factor jun-1)
- kgb-1 (GLH-binding kinase 1)
- klf-1 (Kruppel-like factor 1)
- let-363 (Target of rapamycin homolog)
- lgc-26 (Acetylcholine receptor-like protein cup-4)
- mek-1 (Dual specificity mitogen-activated protein kinase kinase mek-1)
- mlk-1 (Mitogen-activated protein kinase kinase kinase mlk-1)
- nhr-62 (NR LBD domain-containing protein;Nuclear hormone receptor family member nhr-62)
- nlp-7 (Neuropeptide-like protein 7)
- npr-39 (G-protein coupled receptors family 1 profile domain-containing protein)
- nsy-1 (Mitogen-activated protein kinase kinase kinase nsy-1;mitogen-activated protein kinase kinase kinase)
- pha-4 (Defective pharyngeal development protein 4)
- pnc-1 (nicotinamidase)
- pqm-1 (Zinc finger transcription factor pqm-1)
- rab-10 (Ras-related protein Rab-10)
- rheb-1 (GTP-binding protein Rheb homolog 1)
- sams-1 (putative S-adenosylmethionine synthase 1)
- shk-1 (Potassium voltage-gated channel protein shk-1)
- sir-2.1 (NAD-dependent protein deacetylase sir-2.1)
- skn-1 (BZIP domain-containing protein;Protein skinhead-1)
- slcf-1 (MFS domain-containing protein)
- smk-1 (Serine/threonine-protein phosphatase 4 regulatory subunit 3-like central domain-containing protein)
- trx-1 (Thioredoxin-1)
- ubc-18 (Ubiquitin-conjugating enzyme E2 ubc-18)
- unc-51 (Serine/threonine-protein kinase unc-51)
- vps-34 (Phosphatidylinositol 3-kinase catalytic subunit type 3)
- wwp-1 (E3 ubiquitin-protein ligase wwp-1)
